Organism: Xenopus tropicalis
Source: Alliance of Genome Resources disease annotations
Evidence codes: IEA electronic annotation

Associated genes (1):
- tp63 (tumor protein p63): implicated via orthology, IEA based on TP63 (Hsa)

Disease: bladder exstrophy-epispadias-cloacal exstrophy complex
A physical disorder that is characterized as a spectrum of anomalies involving the urinary tract, genital tract, musculoskeletal system and sometimes the intestinal tract.
Identifier: DOID:0080173
Synonyms: Bladder Exstrophy and Epispadias Complex; BLADDER EXSTROPHY-EPISPADIAS-CLOACAL EXTROPHY COMPLEX; exstrophy-epispadias complex
Parent terms: is a physical disorder; is a Epispadias
Child terms with annotated genes: bladder exstrophy (1)
